# abnormal optic nerve innervation

Organism: Mus musculus (genes given as human orthologs)
Source: Harmonizome dataset MPO Gene-Phenotype Associations
Set type: phenotype
Association: gene-phenotype associations from phenotyping studies of knockout mice
Measurement: association by various assays depending on phenotype

misprojection or aberrant target finding of the second cranial nerve which is responsible for conveying visual information from the retina to the brain (Mammalian Phenotype Ontology, MP_0001332)

Genes (10):
NMNAT2, EPHB1, GPR143, DCC, VAX1, POU4F2, PAX2, GAP43, VAX2, SCRIB

Link: http://www.informatics.jax.org/searches/Phat.cgi?id=MP:0001332
